PMC4682110 F5
Homo sapiens, Enrichr library PFOCR Pathways 2023

Study: PMC4682110
Set type: genes read from a pathway figure of a published paper
Resource: https://pfocr.wikipathways.org/

Genes (45):
AKT1, ALK, APBB1, APC, BRAF, CCND1, CCNE2, CDC42, CDK4, CDK6, CDKN2A, CDKN2B, CHEK2, CREBBP, EGFR, ERBB2, FLT1, FSCN1, FSCN2, IQGAP3, ITGB4, ITGB8, KDM5B, KRAS, LRP1B,
MAP2K1, MDM2, MECP2, MET, MTOR, MYC, PIK3CA, RAC1, RAC3, RHPN2, SETD2, SFN, SMAD2, SMAD4, SMARCA4, SRC, STK11, TP53, TRIO, TSC1
